# Oral-facial cleft

Organism: Homo sapiens
Source: Enrichr library Rare Diseases GeneRIF ARCHS4 Predictions
Set type: genes associated with a disease
Resource: https://www.ncbi.nlm.nih.gov/gene/about-generif

Genes (200):
AGXT2, FGA, DMGDH, GBP7, CYP2A6, TF, SERPIND1, ACMSD, RBP4, CES1, SLCO1B1, IGFALS, VTN, ADH6, ABCG5, BHMT2, ORM2, APOC2, MTND4P20, CFHR5, FCN2, ECHS1, AMDHD1, HSD17B13, MST1,
MLXIPL, F13B, SLC22A7, MBL2, HPX, A1CF, ADH1C, SARDH, SLC22A1, SAA4, ACOX2, CYP2C8, ASL, SDS, SLC25A47, SERPINA4, CYP2C18, GLYATL1, ARG1, F11, PCK2, CFH, SLC28A1, PLGLB2, F2,
MAT1A, ADH1B, LPA, PROC, FETUB, CYP2C9, APOF, ALB, CFHR3, RBP5, BHMT, C8A, PIPOX, OTC, F12, FGL1, GYS2, APOC1, KNG1, SLC38A3, C8B, ENTPD5, SERPINF2, ABCG8, PAH,
A1BG, F7, CFHR1, SERPINA1, CFHR4, SLC22A10, ABCB4, HABP2, CYP4A11, FGG, ALDH4A1, ITIH1, SULT2A1, HGD, SLC10A1, SORD, AZGP1P1, C2, C9, AMBP, UGT2B15, ASS1, UGT1A3, CYP8B1, DCXR,
PRODH2, AOX1, RP4-608O15.3, CYP4F2, GCKR, APOC4-APOC2, HSD17B6, CPB2, ORM1, C4A, APOC4, TMPRSS6, TDO2, BAAT, RGN, SERPINA10, ANGPTL3, AADAC, TAT, ACSM2A, GNMT, MASP2, SHMT1, RP11-35N6.6, C4BPA,
ASGR2, CYP4A22, SLC2A2, HPD, HP, NAT2, ANG, PLG, F9, SLC27A2, UROC1, CFHR2, GLYCTK, C5, ACOT12, ABCB11, ITIH4, FTCD, APOC3, PON1, GLYAT, G6PC1, ITIH3, GJB1, ACSM2B,
TFR2, KLKB1, SEC16B, EPHX1, UGT2B4, APCS, CYB5A, POR, HPN, C3P1, CFB, AKR1C4, DAO, ACY1, ACSM5, PGLYRP2, HAO1, CPN2, SERPINC1, ADH1A, UGT1A4, UGT1A1, CYP2B6, ADH4, C6,
CYP2D6, CYP2E1, GATM, HPR, APOA5, NR1I2, EHHADH, AGXT, C3, MTARC2, HAO2, FMO3, HGFAC, FGB, DPYS, INHBC, HRG, CYP3A4, ABCC6, APOH, UGT2B10, RP5-966M1.6, UGT1A9, UGT2B7, AFM
